Organism: Homo sapiens
Source: Enrichr library Rare Diseases AutoRIF Gene Lists
Set type: genes associated with a disease
Resource: https://amp.pharm.mssm.edu/geneshot/

Genes (121):
- ADAM10 (ADAM metallopeptidase domain 10)
- ADAMTS3 (ADAM metallopeptidase with thrombospondin type 1 motif 3)
- AFG3L2 (AFG3 like matrix AAA peptidase subunit 2)
- AKT1 (AKT serine/threonine kinase 1)
- AKTIP (AKT interacting protein)
- AMT (aminomethyltransferase)
- APH1B (aph-1B gamma-secretase subunit)
- APLP2 (amyloid beta precursor like protein 2)
- APOE (apolipoprotein E)
- APP (amyloid beta precursor protein)
- ATR (ATR checkpoint kinase)
- ATXN2 (ataxin 2)
- ATXN3 (ataxin 3)
- BACE1 (beta-secretase 1)
- BCAR1 (BCAR1 scaffold protein, Cas family member)
- BCL6 (BCL6 transcription repressor)
- BLK (BLK proto-oncogene, Src family tyrosine kinase)
- BRI3 (brain protein I3)
- C3 (complement C3)
- C4B (complement C4B (Chido/Rodgers blood group))
- C9orf72 (C9orf72-SMCR8 complex subunit)
- CA11 (carbonic anhydrase 11 (inactive))
- CACNA1A (calcium voltage-gated channel subunit alpha1 A)
- CASP3 (caspase 3)
- CCL2 (C-C motif chemokine ligand 2)
- CD63 (CD63 molecule)
- CD68 (CD68 molecule)
- CDKN1B (cyclin dependent kinase inhibitor 1B)
- CHM (CHM Rab escort protein)
- CHMP2B (charged multivesicular body protein 2B)
- CNMD (chondromodulin)
- CRISPLD2 (cysteine rich secretory protein LCCL domain containing 2)
- CST3 (cystatin C)
- CSTF2T (cleavage stimulation factor subunit 2 tau variant)
- CTC1 (CST telomere replication complex component 1)
- CTH (cystathionine gamma-lyase)
- DCAF7 (DDB1 and CUL4 associated factor 7)
- DKK2 (dickkopf Wnt signaling pathway inhibitor 2)
- DLG4 (discs large MAGUK scaffold protein 4)
- DLGAP4 (DLG associated protein 4)
- DUSP3 (dual specificity phosphatase 3)
- EBF2 (EBF transcription factor 2)
- EEA1 (early endosome antigen 1)
- EGF (epidermal growth factor)
- F2 (coagulation factor II, thrombin)
- FOXO3 (forkhead box O3)
- FTO (FTO alpha-ketoglutarate dependent dioxygenase)
- FURIN (furin, paired basic amino acid cleaving enzyme)
- GABBR2 (gamma-aminobutyric acid type B receptor subunit 2)
- GAN (gigaxonin)
- GATA4 (GATA binding protein 4)
- GIPR (gastric inhibitory polypeptide receptor)
- GKN1 (gastrokine 1)
- GPI (glucose-6-phosphate isomerase)
- GRN (granulin precursor)
- GSK3B (glycogen synthase kinase 3 beta)
- GSS (glutathione synthetase)
- HNRNPF (heterogeneous nuclear ribonucleoprotein F)
- HTT (huntingtin)
- IAPP (islet amyloid polypeptide)
- IDE (insulin degrading enzyme)
- IHH (Indian hedgehog signaling molecule)
- IL11 (interleukin 11)
- IL11RA (interleukin 11 receptor subunit alpha)
- ITM2B (integral membrane protein 2B)
- ITM2C (integral membrane protein 2C)
- KLF4 (KLF transcription factor 4)
- KSR2 (kinase suppressor of ras 2)
- KY (kyphoscoliosis peptidase)
- MAF (MAF bZIP transcription factor)
- MAPT (microtubule associated protein tau)
- MC4R (melanocortin 4 receptor)
- MSRA (methionine sulfoxide reductase A)
- MYC (MYC proto-oncogene, bHLH transcription factor)
- MYNN (myoneurin)
- NANOG (Nanog homeobox)
- NEB (nebulin)
- NOX4 (NADPH oxidase 4)
- PAPSS1 (3'-phosphoadenosine 5'-phosphosulfate synthase 1)
- PDF (peptide deformylase, mitochondrial)
- PINX1 (PIN2 (TERF1) interacting telomerase inhibitor 1)
- POLG2 (DNA polymerase gamma 2, accessory subunit)
- PRKG1 (protein kinase cGMP-dependent 1)
- PRKN (parkin RBR E3 ubiquitin protein ligase)
- PRNP (prion protein (Kanno blood group))
- PSEN1 (presenilin 1)
- PSEN2 (presenilin 2)
- PXDN (peroxidasin)
- RAB21 (RAB21, member RAS oncogene family)
- RAPGEF3 (Rap guanine nucleotide exchange factor 3)
- RASGEF1A (RasGEF domain family member 1A)
- RIDA (reactive intermediate imine deaminase A)
- RPGRIP1L (RPGRIP1 like)
- SACS (sacsin molecular chaperone)
- SDCCAG8 (SHH signaling and ciliogenesis regulator SDCCAG8)
- SMURF2 (SMAD specific E3 ubiquitin protein ligase 2)
- SORL1 (sortilin related receptor 1)
- SOX2 (SRY-box transcription factor 2)
- SPPL2A (signal peptide peptidase like 2A)
- SPPL2B (signal peptide peptidase like 2B)
- SPPL2C (signal peptide peptidase like 2C)
- SPPL3 (signal peptide peptidase like 3)
- SPR (sepiapterin reductase)
- SPRN (shadow of prion protein)
- SRI (sorcin)
- STC2 (stanniocalcin 2)
- STN1 (STN1 subunit of CST complex)
- TERT (telomerase reverse transcriptase)
- TG (thyroglobulin)
- THY1 (Thy-1 cell surface antigen)
- TIMM8A (translocase of inner mitochondrial membrane 8A)
- TMEM106B (transmembrane protein 106B)
- TNKS (tankyrase)
- TOMM40 (translocase of outer mitochondrial membrane 40)
- TP53 (tumor protein p53)
- TTBK2 (tau tubulin kinase 2)
- TUB (TUB bipartite transcription factor)
- VCL (vinculin)
- VGF (VGF nerve growth factor inducible)
- ZBTB7B (zinc finger and BTB domain containing 7B)
- ZFHX3 (zinc finger homeobox 3)

Gene set: Dementia familial Danish
